Gene set: chondroitin sulfate proteoglycan metabolic process
Species: Homo sapiens
Database: Harmonizome dataset GO Biological Process Annotations 2015
Description: The chemical reactions and pathways involving chondroitin sulfate proteoglycan, any glycoprotein whose glycosaminoglycan units are chondroitin sulfate. Chondroitin sulfates are a group of 10-60 kDa glycosaminoglycans, widely distributed in cartilage and other mammalian connective tissues; the repeat units consist of beta-(1,4)-linked D-glucuronyl beta-(1,3)-N-acetyl-D-galactosamine sulfate. (Gene Ontology, GO_0050654)
Link: http://amigo.geneontology.org/amigo/term/GO:0050654
Set type: biological process

Genes (6):
PXYLP1, CYTL1, CSGALNACT2, IGF1, CSGALNACT1, B3GAT3
